Organism: Homo sapiens
Source: miEAA, NPInter mature

microRNAs (32):
hsa-miR-378c, hsa-miR-144-3p, hsa-miR-16-1-3p, hsa-miR-182-3p, hsa-miR-770-5p, hsa-miR-183-3p, hsa-miR-365a-3p, hsa-miR-155-3p, hsa-miR-96-5p, hsa-miR-145-3p, hsa-miR-1271-3p, hsa-miR-141-3p, hsa-miR-29b-2-5p, hsa-miR-377-3p, hsa-miR-1273c, hsa-miR-4256, hsa-miR-892a, hsa-miR-219a-5p, hsa-miR-323a-3p, hsa-miR-23b-3p, hsa-miR-200a-3p, hsa-miR-1305, hsa-miR-641, hsa-miR-23c, hsa-miR-365b-3p,
hsa-miR-3153, hsa-miR-649, hsa-miR-299-3p, hsa-miR-4317, hsa-miR-23a-3p, hsa-miR-378h, hsa-miR-422a

microRNA set: PHF14
